Organism: Mus musculus
Source: Alliance of Genome Resources curated wild-type expression
Aspect: anatomical structure
Further genes annotated only to more specific terms: 9186

Genes expressed here (302):
- Acvr2b: (TS13, RNA in situ) PMID:7748787
- Adam19: (TS12, RNA in situ) PMID:9622634
- Adgrv1: (TS12, RNA in situ) PMID:11606593; (TS13, RNA in situ) PMID:11606593
- Adh7: (TS13, RNA in situ) PMID:8621625
- Afdn: (TS11, immunohistochemistry) PMID:10469590
- Ahnak: (TS13, immunohistochemistry) PMID:14516657
- Akap12: (TS15, RT-PCR) PMID:21803034
- Akr1a1: (TS13, RNA in situ) PMID:10842086
- Arid1b (AT-rich interaction domain 1B): (TS13, RNA in situ) PMID:21647563
- Axin2: (TS13, RNA in situ) PMID:11809808
- Bcor: (TS13, RNA in situ) PMID:17344103
- Bcs1l: (TS10, immunohistochemistry) PMID:17049929
- Blk: (TS13, immunohistochemistry)
- Bmp2 (bone morphogenetic protein 2): (TS12, RNA in situ) PMID:10662648
- Bmp4: (TS10, RNA in situ) PMID:19393343; (TS11, RNA in situ) PMID:7657163
- Bmp5: (TS12, RNA in situ) PMID:10079236; (TS13, RNA in situ) PMID:9187146
- Bmp6: (TS13, RNA in situ) PMID:9187146
- Bmp7: (TS12, RNA in situ) PMID:10079236; (TS12, RNA in situ) PMID:9006062; 4 more
- Capn2 (calpain 2): (TS13, RNA in situ) PMID:18415939
- Carm1: (TS13, RNA in situ) PMID:19598128
- Casp3: (TS16, immunohistochemistry) PMID:10230788
- Casz1 (castor zinc finger 1): (TS12, RNA in situ) PMID:12351199
- Ccnd1 (cyclin D1): (TS13, immunohistochemistry) PMID:24578347; (TS12, RNA in situ) PMID:9603423
- Ccnd2 (cyclin D2): (TS12, RNA in situ) PMID:9603423
- Ccnd3: (TS12, RNA in situ) PMID:9603423
- Ccng1 (cyclin G1): (TS13, RNA in situ) PMID:18246078
- Cdh1: (TS13, knock-in reporter) PMID:18515427; (TS10, immunohistochemistry) PMID:28766996; 2 more
- Cdh2: (TS15, RNA in situ) PMID:12126948
- Cdx1: (TS13, immunohistochemistry) PMID:19328777; (TS12, RNA in situ) PMID:19539783; 2 more
- Celf1: (TS13, RNA in situ) PMID:27512039; (TS11, RNA in situ) PMID:27512039
- Celf2: (TS11, RNA in situ) PMID:27512039; (TS13, RNA in situ) PMID:27512039
- Celf4: (TS13, RNA in situ) PMID:27512039; (TS11, RNA in situ) PMID:27512039
- Celf6: (TS13, RNA in situ) PMID:27512039
- Celsr1: (TS12, immunohistochemistry) PMID:20704721
- Celsr2: (TS11, RNA in situ) PMID:11677057; (TS11, RNA in situ) PMID:17937400; 2 more
- Celsr3: (TS11, RNA in situ) PMID:17937400
- Cep164: (TS15, knock-in reporter) PMID:31990917
- Cfc1: (TS11, RNA in situ) PMID:11327798; (TS11, RNA in situ) PMID:9053319
- Cfl1: (TS13, RNA in situ) PMID:15649475
- Cgnl1: (TS11, RNA in situ) PMID:17462595
- Chrdl1: (TS10, RNA in situ) PMID:11118896
- Cited2 (Cbp/p300-interacting transactivator, with Glu/Asp-rich carboxy-terminal domain, 2): (TS15, knock-in reporter) PMID:15750185; (TS13, RNA in situ) PMID:19598128
- Clu: (TS13, RNA in situ) PMID:22008794; (TS12, RNA in situ) PMID:22008794
- Cnbp: (TS15, RNA in situ); (TS12, RNA in situ)
- Cnn2: (TS13, RNA in situ) PMID:18973680
- Col2a1: (TS13, RNA in situ) PMID:9119111
- Crabp1: (TS12, immunohistochemistry) PMID:1351399; (TS12, RNA in situ) PMID:1849812; 3 more
- Crabp2: (TS13, RNA in situ) PMID:1333403; (TS12, RNA in situ) PMID:1333403; 1 more
- Csrp2: (TS10, RNA in situ) PMID:11748300
- Ctf1: (TS13, immunohistochemistry) PMID:8625793
- Ctnnal1: (TS13, knock-in reporter) PMID:32258033
- Cyp11a1: (TS15, immunohistochemistry) PMID:14576192
- Dact1: (TS13, RNA in situ) PMID:16278878; (TS12, RNA in situ) PMID:16278878; 1 more
- Dkk1: (TS13, RNA in situ) PMID:10495270; (TS11, RNA in situ) PMID:10495270
- Dlc1: (TS12, RNA in situ) PMID:38873887
- Dlx5: (TS13, RNA in situ) PMID:9763476; (TS12, RNA in situ) PMID:10433912; 1 more
- Dmbx1: (TS11, RNA in situ) PMID:11914943
- Dnd1: (TS13, RNA in situ) PMID:15902260
- Dusp6: (TS13, RNA in situ) PMID:11960712
- Dvl2: (TS12, RNA in situ) PMID:8887313
- Eftud2: (TS15, RNA in situ) PMID:31276534; (TS13, RNA in situ) PMID:31276534
- Egr2: (TS13, RNA in situ) PMID:2915691
- Elof1 (ELF1 homolog, elongation factor 1): (TS11, knock-in reporter) PMID:31276560
- Emg1: (TS11, immunohistochemistry) PMID:25708872
- Emx2: (TS12, RNA in situ) PMID:11820816; (TS13, RNA in situ) PMID:10409502; 2 more
- En1: (TS12, RNA in situ) PMID:9486536
- Enah: (TS13, RNA in situ) PMID:10069337
- Ephb2: (TS11, immunohistochemistry) PMID:8134103; (TS12, RNA in situ) PMID:7947319; 1 more
- Ephb3: (TS12, RNA in situ) PMID:7947319; (TS11, RNA in situ) PMID:7947319
- Epo: (TS10, immunohistochemistry); (TS11, immunohistochemistry)
- Epor: (TS10, immunohistochemistry)
- Eras: (TS11, RNA in situ) PMID:26269429; (TS11, western) PMID:26269429; 1 more
- Esrrg: (TS13, knock-in reporter) PMID:17618853
- Ess2 (ess-2 splicing factor): (TS15, RNA in situ) PMID:9499415
- Evx1 (even-skipped homeobox 1): (TS13, RNA in situ) PMID:7915533; (TS15, RNA in situ) PMID:7915533
- Ezh2: (TS11, RNA in situ) PMID:8861097; (TS13, RNA in situ) PMID:8861097
- Fgf10: (TS13, RNA in situ) PMID:12810586; (TS12, RNA in situ) PMID:12810586
- Fgf15: (TS11, RNA in situ) PMID:15081372; (TS11, RNA in situ) PMID:9310317; 4 more
- Fgf17: (TS15, RNA in situ) PMID:21070765
- Fgf3: (TS14, RNA in situ) PMID:21070765; (TS15, RNA in situ) PMID:21070765
- Fgf4: (TS13, RNA in situ) PMID:7684245
- Fgf8: (TS12, RNA in situ) PMID:11820816; (TS12, RNA in situ) PMID:7583127; 4 more
- Fgfr1: (TS12, RNA in situ) PMID:12810586; (TS11, RNA in situ) PMID:1321062
- Fgfr2: (TS11, RNA in situ) PMID:1667382; (TS13, RNA in situ) PMID:8393815; 3 more
- Fgfr4: (TS13, RNA in situ) PMID:14517998; (TS11, RNA in situ) PMID:14517998
- Fgr: (TS13, immunohistochemistry)
- Firre: (TS12, RNA in situ) PMID:31723143
- Flcn: (TS11, RNA in situ) PMID:19850877
- Fli1: (TS16, RNA in situ) PMID:10891501
- Flrt1: (TS11, RNA in situ) PMID:18448090
- Flrt3 (fibronectin leucine rich transmembrane protein 3): (TS13, RNA in situ) PMID:18448090; (TS11, knock-in reporter) PMID:18448090; 1 more
- Fn1 (fibronectin 1): (TS15, immunohistochemistry) PMID:3665768; (TS13, immunohistochemistry) PMID:23658024
- Foxa2: (TS13, immunohistochemistry) PMID:28501476; (TS11, RNA in situ) PMID:8187630; 3 more
- Foxb1: (TS11, RNA in situ) PMID:8861101; (TS11, RNA in situ) PMID:9118797; 1 more
- Foxd4: (TS11, RNA in situ) PMID:8530406; (TS11, RNA in situ) PMID:18973680; 2 more
- Foxg1: (TS13, RNA in situ) PMID:11820816; (TS12, RNA in situ) PMID:8575293; 1 more
- Foxj3: (TS13, RNA in situ) PMID:15366017
- Foxo1 (forkhead box O1): (TS10, knock-in reporter) PMID:21397048; (TS12, knock-in reporter) PMID:21397048
- Fscn1: (TS12, RNA in situ) PMID:15465486; (TS13, RNA in situ) PMID:15465486
- Fut4: (TS13, immunohistochemistry) PMID:6113181
- Fuz: (TS13, RNA in situ) PMID:21840926
- Fyn: (TS13, immunohistochemistry)
- Fzd5: (TS12, RNA in situ) PMID:18489003; (TS11, RNA in situ) PMID:17576136
- Fzd8 (frizzled class receptor 8): (TS11, RNA in situ) PMID:15261835
- Gadd45g: (TS13, RNA in situ) PMID:21843656
- Gbx2: (TS11, RNA in situ) PMID:28839193; (TS11, RNA in situ) PMID:9247335; 4 more
- Gclc: (TS16, RNA in situ) PMID:11933164
- Gclm: (TS16, RNA in situ) PMID:11933164
- Gjc1: (TS13, immunohistochemistry) PMID:10903175
- Gli1: (TS13, knock-in reporter) PMID:12361967; (TS13, RNA in situ) PMID:8150204; 1 more
- Gli2: (TS13, RNA in situ) PMID:8150204
- Gli3: (TS13, RNA in situ) PMID:8150204; (TS14, RNA in situ) PMID:18452488
- Glis3: (TS13, RNA in situ) PMID:14500813
- Gmnn: (TS13, RNA in situ) PMID:22335560; (TS15, RNA in situ) PMID:22335560; 1 more
- Gpc4: (TS13, RNA in situ) PMID:15830372; (TS12, RNA in situ) PMID:15830372; 1 more
- Gpx4: (TS13, RNA in situ) PMID:16458079
- Grhl3: (TS15, RNA in situ) PMID:29397878; (TS13, RNA in situ) PMID:29397878
- Grn: (TS13, RNA in situ) PMID:12889069
- Gsc: (TS11, RNA in situ) PMID:17316383; (TS11, RNA in situ) PMID:9533949; 1 more
- Gtf2i (general transcription factor II I): (TS12, immunohistochemistry) PMID:20642858
- Gtf2ird1: (TS10, immunohistochemistry) PMID:12971990; (TS13, immunohistochemistry) PMID:12971990; 1 more
- H13: (TS13, RNA in situ) PMID:12972007; (TS15, RNA in situ) PMID:12972007; 1 more
- H1f10: (TS10, immunohistochemistry) PMID:28766996
- Hap1: (TS13, RNA in situ) PMID:10713390
- Hck: (TS13, immunohistochemistry)
- Hes1: (TS13, RNA in situ) PMID:19609448
- Hes5: (TS11, RNA in situ) PMID:28648899
- Hesx1: (TS12, RNA in situ) PMID:10529425; (TS12, RNA in situ) PMID:8565852; 12 more
- Hnf1b: (TS12, knock-in reporter) PMID:10518495; (TS13, knock-in reporter) PMID:10518495
- Hoxa1: (TS13, RNA in situ) PMID:2569969; (TS11, RNA in situ) PMID:9053316; 3 more
- Hoxa3: (TS13, RNA in situ) PMID:7912569; (TS13, RNA in situ) PMID:2444477
- Hoxa4: (TS13, RNA in situ) PMID:7912569; (TS13, RNA in situ) PMID:2576400
- Hoxa6: (TS13, RNA in situ) PMID:2575552
- Hoxa7: (TS13, RNA in situ) PMID:2575552
- Hoxb1: (TS11, RNA in situ) PMID:9463349; (TS11, RNA in situ) PMID:9247335; 3 more
- Hoxb4: (TS13, RNA in situ) PMID:2576400
- Hoxb5: (TS13, RNA in situ) PMID:2458220
- Hoxb6: (TS13, RNA in situ) PMID:8770553
- Hoxb7: (TS13, RNA in situ) PMID:1983116; (TS13, RNA in situ) PMID:8096483; 1 more
- Hoxb8: (TS12, RNA in situ) PMID:8096483; (TS13, RNA in situ) PMID:8096483
- Hoxc6: (TS13, RNA in situ) PMID:7912569
- Hoxc8: (TS13, immunohistochemistry) PMID:9723177; (TS13, knock-in reporter) PMID:9486801; 1 more
- Hoxd4: (TS15, RNA in situ) PMID:21991333; (TS13, RNA in situ) PMID:7912569; 2 more
- Hs6st1 (heparan sulfate 6-O-sulfotransferase 1): (TS13, RNA in situ) PMID:15499561
- Hspg2: (TS15, immunohistochemistry) PMID:3665768
- Htra1 (HtrA serine peptidase 1): (TS12, immunohistochemistry) PMID:15557215
- Ifrd1: (TS11, RNA in situ) PMID:9722946
- Ifrd2: (TS12, RNA in situ) PMID:9722946
- Igdcc3: (TS11, RNA in situ) PMID:9507132; (TS13, RNA in situ) PMID:9507132
- Ina: (TS13, RNA in situ) PMID:18973680
- Irx3: (TS10, RNA in situ) PMID:22186731; (TS11, RNA in situ) PMID:9486539; 1 more
- Irx5: (TS12, RNA in situ) PMID:11520674
- Itga5: (TS12, immunohistochemistry) PMID:26845241; (TS10, immunohistochemistry) PMID:26845241
- Itga6: (TS11, RNA in situ) PMID:8573717
- Jade1: (TS11, knock-in reporter) PMID:14612400
- Klf16: (TS12, RNA in situ) PMID:11744383
- Lck: (TS13, immunohistochemistry)
- Ldb2: (TS11, RNA in situ) PMID:10431247
- Lims1: (TS11, RNA in situ) PMID:15798193
- Lin28a: (TS13, RNA in situ) PMID:31301196; (TS14, RNA in situ) PMID:31301196
- Lmo4: (TS16, RNA in situ) PMID:10512198
- Lrrn1: (TS13, RNA in situ) PMID:12923295
- Lyn (Lyn proto-oncogene, Src family tyrosine kinase): (TS13, immunohistochemistry)
- Maged1: (TS12, RNA in situ) PMID:12204258; (TS10, western) PMID:12204258
- Map2k4: (TS15, RNA in situ) PMID:10095085
- Marcks: (TS13, immunohistochemistry) PMID:8922669
- Mdk: (TS15, immunohistochemistry) PMID:7867507
- Med1: (TS14, RNA in situ) PMID:12270043; (TS16, RNA in situ) PMID:12270043
- Meis2: (TS11, RNA in situ) PMID:9337137
- Meox2: (TS12, immunohistochemistry) PMID:9118475
- Mgat5b: (TS11, RNA in situ) PMID:22715095
- Mki67 (antigen identified by monoclonal antibody Ki 67): (TS15, immunohistochemistry) PMID:19464366
- Msx1 (msh homeobox 1): (TS13, knock-in reporter) PMID:9256350
- Myf5: (TS12, RT-PCR) PMID:7956819
- Ncoa1: (TS15, RNA in situ) PMID:9708794
- Nes: (TS15, RT-PCR) PMID:21803034
- Nf2: (TS11, RNA in situ) PMID:16894610
- Nkd1: (TS13, RNA in situ) PMID:15511637
- Nkx1-2: (TS12, RNA in situ) PMID:7669696
- Nkx2-1: (TS13, immunohistochemistry) PMID:36595695
- Nkx2-2: (TS13, RNA in situ) PMID:14651936
- Nkx6-2: (TS13, knock-in reporter) PMID:16297379
- Notch1: (TS13, RNA in situ) PMID:1426644
- Notch2: (TS11, RNA in situ) PMID:8645602
- Notch3: (TS11, RNA in situ) PMID:8645602
- Nr5a2: (TS11, RNA in situ) PMID:12972592
- Nr6a1: (TS13, RNA in situ) PMID:9323461; (TS12, RNA in situ) PMID:16530751
- Nrg1: (TS13, RNA in situ) PMID:9342050
- Nsun2: (TS11, RNA in situ) PMID:23816522
- Nsun3: (TS11, RNA in situ) PMID:23816522
- Nsun4: (TS11, RNA in situ) PMID:23816522
- Nsun5 (NOL1/NOP2/Sun domain family, member 5): (TS11, RNA in situ) PMID:23816522
- Nsun6: (TS11, RNA in situ) PMID:23816522
- Nsun7: (TS11, RNA in situ) PMID:23816522
- Ntrk3: (TS11, RNA in situ) PMID:8223273
- Nuak2: (TS11, RNA in situ) PMID:16715502
- Ociad1: (TS12, RNA in situ) PMID:12889067
- Otx1: (TS12, RNA in situ) PMID:9486536
- Otx2: (TS12, immunohistochemistry) PMID:8887325; (TS13, RNA in situ) PMID:10452853; 25 more
- P2rx5: (TS13, immunohistochemistry) PMID:23271560
- Pacrg: (TS11, RNA in situ) PMID:23351225
- Pak3: (TS12, RNA in situ) PMID:38873887
- Palld (palladin, cytoskeletal associated protein): (TS13, RNA in situ) PMID:15950489
- Pax2: (TS10, RNA in situ) PMID:7577673; (TS11, RNA in situ) PMID:9895322; 2 more
- Pax6: (TS13, RNA in situ) PMID:7915533; (TS15, RT-PCR) PMID:21803034; 3 more
- Pdgfa: (TS12, RNA in situ) PMID:1292572
- Pecam1: (TS15, RT-PCR) PMID:21803034
- Pi4kb: (TS13, immunohistochemistry) PMID:38230579
- Pitx2: (TS13, RNA in situ) PMID:10373301; (TS12, RNA in situ) PMID:10373301
- Pkdcc: (TS10, RNA in situ) PMID:21553379
- Pnn: (TS13, immunohistochemistry) PMID:16427813; (TS13, RNA in situ) PMID:16427813
- Podxl: (TS11, immunohistochemistry) PMID:15701716
- Pou2f1 (POU domain, class 2, transcription factor 1): (TS13, RNA in situ) PMID:17140559
- Pou3f1: (TS11, RNA in situ) PMID:24929964; (TS12, RNA in situ) PMID:24929964
- Pou5f1: (TS14, immunohistochemistry) PMID:18213575; (TS11, RNA in situ) PMID:22669107; 7 more
- Prdm4: (TS11, RNA in situ) PMID:23918801
- Prkag2: (TS13, RNA in situ) PMID:22683324
- Prmt1: (TS11, knock-in reporter) PMID:10848611
- Prom1: (TS11, immunohistochemistry) PMID:10469590
- Ptch1: (TS13, RNA in situ) PMID:8647801; (TS13, RNA in situ) PMID:9152005; 2 more
- Ptk7: (TS12, RNA in situ) PMID:20704721; (TS12, immunohistochemistry) PMID:20704721
- Ptpn12: (TS14, RNA in situ) PMID:17070019
- Rad54l2: (TS13, knock-in reporter) PMID:17374848
- Ran: (TS13, RNA in situ) PMID:11900983; (TS11, RNA in situ) PMID:11900983; 1 more
- Rarb (retinoic acid receptor, beta): (TS11, RNA in situ) PMID:1849812; (TS13, RNA in situ) PMID:1849812
- Rarg: (TS13, RNA in situ) PMID:1849812; (TS12, RNA in situ) PMID:2161730
- Raver2: (TS13, RNA in situ) PMID:16051233
- Rax: (TS12, RNA in situ) PMID:9096350; (TS11, RNA in situ) PMID:10882526
- Rbp1: (TS11, RNA in situ) PMID:1849812
- Rdh5: (TS13, RNA in situ) PMID:9539749
- Rgs14: (TS11, immunohistochemistry) PMID:16145674
- Ring1: (TS13, RNA in situ) PMID:9312051
- Ripk3: (TS13, RNA in situ) PMID:18973680
- Rybp: (TS13, immunohistochemistry) PMID:39676794; (TS13, immunohistochemistry) PMID:16055728
- Sall1: (TS11, RNA in situ) PMID:11231076; (TS13, RNA in situ) PMID:11404093
- Sall2: (TS13, RNA in situ) PMID:18818376; (TS11, RNA in situ) PMID:18818376
- Sall3: (TS11, RNA in situ) PMID:11231076; (TS11, RNA in situ) PMID:8798152; 1 more
- Sapcd2: (TS13, RNA in situ) PMID:15567712; (TS11, RNA in situ) PMID:15567712
- Scrib: (TS13, RNA in situ) PMID:12499390
- Sdc1: (TS13, immunohistochemistry) PMID:2015796
- Selenop: (TS11, RNA in situ) PMID:18956332
- Septin9: (TS15, RNA in situ) PMID:12039034; (TS12, RNA in situ) PMID:12039034
- Sf3b4: (TS15, RNA in situ) PMID:31900962; (TS13, RNA in situ) PMID:31900962
- Sfrp2: (TS11, RNA in situ) PMID:9853965; (TS13, RNA in situ) PMID:9853965
- Sgo1: (TS15, knock-in reporter) PMID:28465207
- Shh: (TS13, RNA in situ) PMID:9152005
- Shisa2: (TS11, RNA in situ) PMID:17481602
- Shroom3: (TS12, RNA in situ) PMID:14613977; (TS13, knock-in reporter) PMID:10589677
- Six3: (TS12, RNA in situ) PMID:11820816; (TS12, RNA in situ) PMID:8575305; 12 more
- Slain1 (SLAIN motif family, member 1): (TS11, RNA in situ) PMID:16546155
- Slc43a1: (TS13, RNA in situ) PMID:25872869
- Smad1: (TS12, immunohistochemistry) PMID:20730911; (TS11, immunohistochemistry) PMID:20730911
- Smad5: (TS11, immunohistochemistry) PMID:20730911; (TS12, immunohistochemistry) PMID:20730911
- Smad9: (TS11, immunohistochemistry) PMID:20730911; (TS12, immunohistochemistry) PMID:20730911
- Smarca4: (TS13, RNA in situ) PMID:7904967
- Snai1: (TS13, RNA in situ) PMID:15155580; (TS13, RNA in situ) PMID:1483390
- Snx3: (TS15, knock-in reporter) PMID:33214242
- Sod3: (TS11, RNA in situ) PMID:21156216
- Sox1 (SRY (sex determining region Y)-box 1): (TS11, immunohistochemistry) PMID:39251590; (TS10, RNA in situ) PMID:22186731; 3 more
- Sox11: (TS13, RNA in situ) PMID:9337129
- Sox2: (TS13, immunohistochemistry) PMID:36595695; (TS13, immunohistochemistry) PMID:17507402; 17 more
- Sox3: (TS12, RNA in situ) PMID:10446282; (TS13, RNA in situ) PMID:8625802; 1 more
- Sox9: (TS13, RNA in situ) PMID:9119111
- Sp2: (TS15, immunohistochemistry) PMID:14576192
- Sp4: (TS15, immunohistochemistry) PMID:14576192
- Sp5: (TS12, RNA in situ) PMID:38873887
- Spred2: (TS12, knock-in reporter) PMID:20882678; (TS12, RNA in situ) PMID:20882678
- Src: (TS13, immunohistochemistry)
- T: (TS13, immunohistochemistry) PMID:16545989; (TS13, immunohistochemistry) PMID:8293872
- Tcf12: (TS10, RNA in situ) PMID:15018808; (TS13, RNA in situ) PMID:15018808
- Tcf7l1: (TS13, RNA in situ) PMID:9488439
- Tfap2a: (TS13, RNA in situ) PMID:10079236; (TS12, RNA in situ) PMID:9006062; 1 more
- Tfap2c: (TS13, RNA in situ) PMID:8808408
- Tgfb2 (transforming growth factor, beta 2): (TS13, RNA in situ) PMID:7687212
- Tgif1: (TS11, RNA in situ) PMID:16284942; (TS10, RNA in situ) PMID:16284942; 1 more
- Tjp1 (tight junction protein 1): (TS11, immunohistochemistry) PMID:10469590
- Tlx2: (TS11, RNA in situ) PMID:9550720
- Traf4: (TS13, RNA in situ) PMID:9507120
- Trh: (TS13, RNA in situ) PMID:18973680
- Trp53: (TS13, immunohistochemistry) PMID:18246078
- Ttc21b: (TS13, RNA in situ) PMID:19732765
- Twsg1 (twisted gastrulation BMP signaling modulator 1): (TS10, RNA in situ) PMID:11420619; (TS12, RNA in situ) PMID:15843411
- Txnl1: (TS13, RNA in situ) PMID:16438969
- Uchl1: (TS13, RNA in situ) PMID:7600671
- Vangl2: (TS10, RNA in situ) PMID:11431695; (TS12, immunohistochemistry) PMID:20704721; 5 more
- Vegfa (vascular endothelial growth factor A): (TS11, RT-PCR) PMID:21803034
- Wnt1: (TS13, RNA in situ) PMID:3594565; (TS12, RNA in situ) PMID:1360404; 1 more
- Wnt3: (TS13, RNA in situ) PMID:21554866
- Wnt3a: (TS13, RNA in situ) PMID:7915533
- Wnt8a: (TS12, RNA in situ) PMID:8887323
- Yes1 (YES proto-oncogene 1, Src family tyrosine kinase): (TS13, immunohistochemistry)
- Yy1: (TS11, immunohistochemistry) PMID:28682643
- Zbtb16: (TS15, RNA in situ) PMID:7623123; (TS13, RNA in situ) PMID:7623123; 1 more
- Zeb1: (TS11, knock-in reporter) PMID:16598713
- Zfp24: (TS13, RNA in situ) PMID:18096443
- Zfp423: (TS15, knock-in reporter) PMID:17524391
- Zfp462: (TS13, RNA in situ) PMID:17207666; (TS12, RNA in situ) PMID:17207666
- Zfp521: (TS12, RNA in situ) PMID:21326203; (TS11, RNA in situ) PMID:21326203
- Zic2: (TS13, RNA in situ) PMID:20654612
- Zic3: (TS12, RNA in situ) PMID:17490632
- Zmiz1 (zinc finger, MIZ-type containing 1): (TS13, RNA in situ) PMID:18053775
- Zmiz2: (TS13, RNA in situ) PMID:18053775; (TS11, RNA in situ) PMID:18053775

Structure: neural ectoderm
Identifier: EMAPA:16073
Parent terms: is a embryo ectoderm
Child terms with annotated genes: future brain (9282); future spinal cord (2704); neural plate (500); eye neural ectoderm (17); neuraxis flexure (4); neuropore (24)
